Structure: medulla tangential neuron ChaMtnew1
Species: Drosophila melanogaster
Database: Alliance of Genome Resources curated wild-type expression
Description: Medulla tangential neuron with extensive branching that covers the proximal medulla. It arborizes in layers M3 to M9. Its cell body lies outside the medulla rind, close to the serpentine layer. It is a cholinergic neuron (Varija Raghu et al., 2011).
Identifier: FBbt:00110082
Synonyms: ChaMtnew1; medullary tangential neuron ChaMtnew1
Parent terms: is a medulla tangential neuron; is a adult cholinergic neuron

Genes expressed here (1):
- ChAT (Choline acetyltransferase): (adult stage, in situ reporter) PMID:21120933
